Therapeutic Target Database, clinical trial target

Drugs by highest clinical status
Phase 2: F901318

EC number: EC 1.3.5.2
Synonyms: Dihydroorotate oxidase
Target: Aspergillus Dihydroorotate dehydrogenase (Aspergillus DHODH)
